# positive regulation of myeloid cell differentiation (GO:0045639)

Organism: Mus musculus
Source: miEAA, GO Annotations indirect mature

microRNAs (12):
mmu-miR-124-3p, mmu-miR-142a-3p, mmu-miR-16-5p, mmu-miR-181a-5p, mmu-miR-199b-3p, mmu-miR-212-3p, mmu-miR-216a-5p, mmu-miR-216b-5p, mmu-miR-290a-5p, mmu-miR-292a-5p, mmu-miR-34b-5p, mmu-miR-34c-5p
